Pancreatic progenitor cells
Homo sapiens, PanglaoDB

Organ: Pancreas
Germ layer: Endoderm

Canonical markers (13):
NEUROG3 RGS16 MFNG RPL23A EPAS1 PDX1 PTF1A YAP1 CTNNB1 SOX9 NKX2-2 ARX ONECUT1

Other markers (2):
CXCR4 ISL1
